Organism: Homo sapiens
Source: Probes & Drugs

Targets (4):
- ADRB2 (adrenoceptor beta 2): biochemical pActivity 5.84
- AMPC: biochemical pActivity 4.0
- LMNA (lamin A/C): biochemical pActivity 5.0
- RORC (RAR related orphan receptor C): biochemical pActivity 4.5

Compound: PD226750
